Organism: Homo sapiens
Source: ChEA3 tissue library, upper GI
Content: genes co-expressed with the factor in samples of this tissue

Co-expressed genes (300):
MAL, TMPRSS11E, KRT78, IL1RN, IL36A, TMPRSS11B, ERO1A, TMPRSS11D, CRNN, EMP1, TGM3, PADI1, S100A14, CSTA, ECM1, SPINK5, MUC21, SCEL, A2ML1, SERPINB13, SPRR2A, KLK13, SERPINB1, SPRR3, SBSN,
ANXA1, IL36R, SPRR2D, CRCT1, IVL, ADH7, EPS8L1, KRT13, PRSS27, GBP6, PPL, NCCRP1, DUSP5, KRT16P3, KRT4, ALS2CL, HOPX, CRISP3, CRYBG1, SPRR1A, SPRR1B, NIBAN2, KLK11, DUOXA1, CYSRT1,
CNFN, DSG1, CRYBG2, FLG, GJB6, SPNS2, SCNN1B, RP11-96C23.12, ABLIM1, TTC9, CYP4F35P, ADGRF4, EPS8L2, EHF, RHCG, GJB2, PGLYRP3, ALOX12, PNLIPRP3, RP11-757O6.6, DSC2, EVPL, MAB21L4, S100A8, KRTAP3-2,
ENDOU, SPRR2E, CAPN14, MPZL2, DSG3, RAPGEFL1, VSIG10L, EPGN, TMPRSS11A, AIF1L, DIO2, CD207, S100A16, TRIM29, SPRR2B, DUOX1, S100A9, CLCA4, PTK6, TGM1, GRHL1, SERPINB11, EPHA2, GLTP, RAB10,
PRSS22, UPP1, GNA15, CSTB, SLAMF6P1, OTOP3, SULT2B1, XG, LYPD3, KRT16P1, MUC20P1, SERPINB3, PRDM1, LYNX1, CEACAM1, CERS3, ZBED2, CAST, ITPKC, MINK1, C15orf62, CIMAP2, ARHGAP27, SQOR, ME1,
BHLHE40, POLR2MP1, SDR16C5, KLK8, RANBP9, GYS2, CWH43, KLK7, GPR15, RP1-20N18.4, YOD1, SLC6A1, GRHL3, IL20RB, VAV3, KLK10, PLEKHM1, ZNF185, TRIP10, CA12, MPZL3, BCAP31P1, IL18, RP11-1094M14.8, DOCK9,
SCNN1A, TTC22, PLD2, SFN, CH17-262H11.1, CLTB, TMEM79, CEACAM7, C6orf132, CEACAM5, SERPINB12, ZNF365, DSC3, DENND2C, GIPC1, RELCH, SPTBN5, KRT15, DAPL1, PROM2, PDZK1IP1, LNX1, ARK2N, KRT33A, NLRX1,
ALOX15B, SAMD9, S100A2, KPRP, ANXA9, ARHGAP40, BCAP31P2, CRABP2, EVPLL, PKP1, ATP13A4, AQP3, SDCBP2, SEMA4B, CLDN17, KRT79, CLCA2, EPHA1, CD1A, CES2, CPA4, TPRG1, RASSF5, LGALS7B, LAD1,
CD24, SACK1G, TMEM184A, SDC1, PLEKHN1, ATG9B, SLURP1, NECTIN4, PDCL2, FABP5P7, KRT35, TMEM154, PGD, ZBTB7B, CPA3, CDKN2B, FAM135A, BMAL2, DEFB103B, PKP3, LIPM, BNIP3P39, WFDC12, UGT1A7, KLK12,
FABP5, IL1R2, PPP4R1, BPIFB2, KLK5, PLEKHA7, ITGB7, ARHGEF4, SERPINB2, UNC93A, PI3, TENT5B, ELL2, TP53INP2, IL36RN, DEFB103A, SUSD4, TMEM40, BNIPL, RHOV, GABRE, USP6NL, KRT31, GPNMB, ZNF812P,
MAP3K6, IL36B, WNK1, GPT2, IKZF2, ANXA11, VN1R21P, RNF225, SDR9C7, FHIP1A, SLK, FUT6, HPGD, KRT6A, RIOK3, SPTLC1, SERPINB5, CALML5, HERC6, SPTBN2, LCE3A, GSDMC, CAPNS1P1, LCE3D, GGTA1P,
ULK3, PLD1, SELE, DSP, ACOX1, ANXA8L1, SACK1C, CKMT1A, TIAM1, PPP2R2C, NECTIN1, ESRP1, MYZAP, JUP, SLC35C1, PLA2G3, C1orf116, TACSTD2, SELP, CXCR2, FBXW10B, OR7E62P, GALNT14, SRSF5, SBNO2

Transcription factor: MXD1 (MAX dimerization protein 1)
